GO term: protein trimerization
Species: Gallus gallus
Database: Gene Ontology annotations
Description: The formation of a protein trimer, a macromolecular structure consisting of three noncovalently associated identical or nonidentical subunits.
Identifier: GO:0070206
Synonyms: protein trimer assembly; protein trimer biosynthesis; protein trimer biosynthetic process; protein trimer formation
Parent terms: is a protein complex oligomerization
Child terms with annotated genes: protein homotrimerization (13)
Aspect: biological process
Evidence codes: IEA electronic annotation

Genes annotated directly (1):
- CD74 (CD74 molecule): involved in, IEA

Further genes annotated to more specific terms (13):
- A0A8V0XPS2
- CDADC1 (cytidine and dCMP deaminase domain containing 1)
- HSF3 (heat shock factor protein 3)
- MIF (macrophage migration inhibitory factor)
- MLKL (mixed lineage kinase domain like pseudokinase)
- OPN1LW (opsin 1 (cone pigments), long-wave-sensitive (color blindness, protan))
- P2RX7 (purinergic receptor P2X 7)
- PNPT1 (polyribonucleotide nucleotidyltransferase 1)
- PXDN (peroxidasin)
- RHO (rhodopsin)
- SCARA5 (scavenger receptor class A member 5)
- SLC1A2 (solute carrier family 1 member 2)
- STEAP4 (STEAP4 metalloreductase)
